Organism: Mus musculus
Source: Enrichr library miRTarBase 2017
Set type: experimentally supported targets of a microRNA
Resource: http://mirtarbase.mbc.nctu.edu.tw/

Genes (12):
- Armc1 (armadillo repeat containing 1)
- Bpifc (BPI fold containing family C)
- Camk4 (calcium/calmodulin-dependent protein kinase IV)
- Ccdc85a (coiled-coil domain containing 85A)
- Dzank1 (double zinc ribbon and ankyrin repeat domains 1)
- Edil3 (EGF-like repeats and discoidin I-like domains 3)
- Golm2 (golgi membrane protein 2)
- Hecw1 (HECT, C2 and WW domain containing E3 ubiquitin protein ligase 1)
- Iffo2 (intermediate filament family orphan 2)
- Rab27a (RAB27A, member RAS oncogene family)
- TP63
- Wdr76 (WD repeat domain 76)

Gene set: mmu-miR-1191a
